GO term: retrotrapezoid nucleus neuron differentiation
Species: Bos taurus
Database: Gene Ontology annotations
Description: The process in which a relatively unspecialized cell acquires specialized features of a neuron whose cell body resides in the retrotrapezoid nucleus.
Identifier: GO:0061452
Parent terms: is a central nervous system neuron differentiation; part of retrotrapezoid nucleus development
Aspect: biological process
Evidence codes: IEA electronic annotation

Genes annotated directly (1):
- PHOX2B (paired like homeobox 2B): involved in, IEA
